# SENNOSIDE B

Organism: Homo sapiens
Source: Probes & Drugs

Targets (5):
- L3MBTL1 (L3MBTL histone methyl-lysine binding protein 1): biochemical pActivity 6.95
- USP2 (ubiquitin specific peptidase 2): biochemical pActivity 5.7
- HKDC1 (hexokinase domain containing 1): biochemical pActivity 5.02
- TDP1 (tyrosyl-DNA phosphodiesterase 1): biochemical pActivity 7.0
- KDM4A (lysine demethylase 4A): biochemical pActivity 5.43
